GRHL3 (grainyhead like transcription factor 3) (part 2 of 6)
Homo sapiens, GTRD 20.06

Method: at least one ChIP-seq meta-cluster of the factor in the promoter, -1000 to +100 bp from the transcription start site

Bound genes, continued:
CFAP298, CFAP298-TCP10L, CFAP299, CFAP410, CFAP418, CFAP43, CFAP45, CFAP46, CFAP61, CFAP65-AS1, CFAP73, CFAP74, CFAP77, CFAP96, CFAP97, CFAP97D2, CFAP99, CFB, CFL1P1, CFL2, CFLAR, CGGBP1, CGN, CGNL1, CGREF1,
CGRRF1, CH25H, CHAC1, CHAD, CHADL, CHAF1A, CHAMP1, CHAT, CHCHD1, CHCHD10, CHCHD4, CHCHD6, CHCHD7, CHCT1, CHD1, CHD2, CHD3, CHD4, CHD5, CHD7, CHD9, CHDH, CHEK1, CHEK2P2, CHFR,
CHGA, CHGB, CHIAP2, CHIC2, CHID1, CHIT1, CHKA, CHKB, CHKB-CPT1B, CHKB-DT, CHL1, CHLSN, CHML, CHMP1A, CHMP2B, CHMP4A, CHMP4B, CHMP4C, CHMP5, CHMP6, CHN1, CHN2, CHODL, CHORDC1, CHP1,
CHPF, CHPF2, CHPT1, CHRAC1, CHRD, CHRDL1, CHRDL2, CHRM3, CHRNA3, CHRNA4, CHRNA5, CHRNA6, CHRNA7, CHRND, CHRNE, CHST10, CHST11, CHST13, CHST14, CHST15, CHST3, CHST5, CHST6, CHST8, CHST9,
CHSY1, CHSY3, CHTF18, CHTF8, CHUK, CIAO1, CIAO3, CIAPIN1, CIB1, CIB2, CIB4, CIBAR1, CIBAR1-DT, CIBAR2, CIC, CICP28, CIDEA, CIDEB, CIDECP1, CIITA, CILK1, CILP2, CIMAP1B, CIMAP1D, CIMAP2,
CIMIP1, CIMIP2B, CIMIP2C, CIMIP6, CIPC, CIR1P1, CIRBP, CIROZ, CIRSR, CISD2, CISD3, CISH, CISTR, CITED1, CITED2, CIZ1, CKAP2, CKAP2-DT, CKAP2L, CKAP4, CKAP5, CKB, CKLF, CKLF-CMTM1, CKM,
CKMT2, CKMT2-AS1, CKS2, CLASP1, CLASP2, CLASRP, CLBA1, CLCN2, CLCN3, CLCN4, CLCN7, CLCNKA, CLCNKB, CLDN11, CLDN15, CLDN18, CLDN23, CLDN3, CLDN6, CLDN7, CLDND1, CLDND1-AS1, CLDND2, CLEC16A, CLEC1A,
CLEC20A, CLEC2L, CLEC4C, CLEC4OP, CLGN, CLHC1, CLIC1, CLIC3, CLIC4, CLIC5, CLIC6, CLINT1, CLIP1, CLIP2, CLIP3, CLIP4, CLK1, CLK2, CLK3, CLMB, CLMP, CLN3, CLN5, CLN6, CLN8,
CLN8-AS1, CLOCK, CLPP, CLPSL1, CLPSL2, CLPTM1, CLPTM1L, CLPX, CLSPN, CLSTN1, CLSTN2, CLSTN3, CLTA, CLTB, CLTC, CLUH, CLUHP3, CLXN, CLYBL, CMBL, CMC1, CMC2, CMIP, CMKLR1, CMPK1,
CMPK2, CMTM1, CMTM2, CMTM3, CMTM4, CMTM8, CMTR1, CMTR2, CMYA5, CNBD2, CNBP, CNDP1, CNEP1R1, CNGA4, CNIH1, CNIH2, CNIH3, CNIH3-AS2, CNKSR3, CNMD, CNN1, CNN2, CNN3, CNNM2, CNNM3,
CNOT10, CNOT12, CNOT3, CNOT6, CNOT6L, CNOT7, CNOT8, CNP, CNPPD1, CNPY1, CNR1, CNRIP1, CNST, CNTFR, CNTFR-AS1, CNTLN, CNTN2, CNTN4, CNTN5, CNTNAP2, CNTNAP3B, CNTRL, CNTROB, COA4, COA5,
COA6, COA6-AS1, COASY, COBL, COBLL1, COCH, COG1, COG2, COG7, COIL, COL11A2, COL12A1, COL13A1, COL14A1, COL16A1, COL17A1, COL18A1, COL18A1-AS1, COL18A1-AS2, COL19A1, COL1A1, COL1A2, COL20A1, COL22A1, COL24A1,
COL26A1, COL27A1, COL2A1, COL4A1, COL4A2, COL4A3, COL4A4, COL5A1, COL5A3, COL6A1, COL6A2, COL6A3, COL6A4P1, COL7A1, COL9A1, COL9A2, COL9A3, COLEC11, COLEC12, COLGALT1, COMMD1, COMMD10, COMMD3, COMMD3-BMI1, COMMD5,
COMMD6, COMMD7, COMMD8, COMP, COMT, COP1, COPB1, COPB2-DT, COPE, COPG2, COPRS, COPS3, COPS5, COPS6, COPS7B, COPS8, COPS8-DT, COPZ2, COQ10A, COQ2, COQ6, COQ7, COQ7-DT, COQ8A, COQ8B,
COQ9, CORIN, CORO1A, CORO1B, CORO1C, CORO2B, CORO6, CORO7, CORO7-PAM16, COSMOC, COTL1, COX10-DT, COX14, COX16, COX17, COX19, COX4I1, COX4I2, COX5A, COX5B, COX6A1, COX6A2, COX6B2, COX6C, COX6CP18,
COX7A2L, COX8C, COX8CP1, COXFA4, COXFA4L2, COXFA4L3, CPA1, CPA3, CPAMD8, CPAMD8P1, CPAP, CPD, CPE, CPEB1, CPEB1-AS1, CPEB2, CPEB3, CPEB4, CPED1, CPLANE1, CPLANE2, CPLX1, CPLX2, CPLX3, CPM,
CPN2, CPNE1, CPNE2, CPNE3, CPNE4, CPNE5, CPNE7, CPNE9, CPPED1, CPQ, CPSF1, CPSF2, CPSF3, CPSF4, CPT1A, CPT1B, CPT1C, CPT2, CPTP, CPVL, CPVL-AS2, CPXCR1, CPZ, CR1, CR1L,
CR2, CR382287.2, CRABP1, CRACDL, CRACR2A, CRACR2B, CRAMP1, CRAT, CRB2, CRB3P1, CRCP, CREB1, CREB3, CREB3L1, CREB3L2, CREBBP, CREBRF, CREG2, CRELD1, CRELD2, CREM, CRHR1, CRIM1, CRIM1-DT, CRIP1,
CRIP2, CRIPT, CRIPTO, CRISP2, CRISPLD2, CRLF1, CRLF3, CRLS1, CRMP1, CRNKL1, CROCC, CROCC2, CROCCP2, CROCCP3, CROT, CRPPA, CRTAC1, CRTAP, CRTC1, CRTC2, CRX, CRY1, CRY2, CRYBA1, CRYBA2,
CRYBB2, CRYBG1, CRYBG2, CRYBG3, CRYGD, CRYGEP, CRYGN, CRYL1, CRYM, CRYZ, CRYZL1, CRYZL2P, CRYZL2P-SEC16B, CSAD, CSF1, CSF1R, CSF2RA, CSF3R, CSGALNACT1, CSGALNACT2, CSGALNACT2-DT, CSK, CSMD1, CSMD2, CSNK1A1,
CSNK1A1P1, CSNK1D, CSNK1E, CSNK1G2, CSNK1G2-AS1, CSNK2A1, CSNK2A2, CSPG4, CSPG4P13, CSPG5, CSPP1, CSRNP1, CSRNP2, CSRP1, CSRP1-AS1, CSRP2, CST2, CSTPP1, CT62, CT66, CT75, CTAGE10P, CTAGE11P, CTAGE12P, CTAGE13P,
CTAGE14P, CTAGE16P, CTAGE7P, CTBP1, CTBP1-AS, CTBP2, CTBP2P4, CTBS, CTCFL, CTDNEP1, CTDP1, CTDP1-DT, CTDSP1, CTDSP2, CTDSPL, CTDSPL2, CTHRC1, CTIF, CTNNA1, CTNNA1-AS1, CTNNA2, CTNNA3, CTNNB1, CTNNBIP1, CTNND1,
CTNND2, CTNS, CTPS1, CTR9, CTRC, CTSA, CTSB, CTSC, CTSD, CTSE, CTSF, CTSG, CTSH, CTSL3P, CTSO, CTSZ, CTTN, CTTNBP2, CTU2, CTXN1, CU104787.1, CUBN, CUEDC1, CUL2, CUL4A,
CUL5, CUL7, CUL9, CUTALP, CUX1, CUX2, CWH43, CXADRP3, CXCL1, CXCL12, CXCL14, CXCL2, CXCL6, CXCR4, CXorf49C, CXXC1, CXXC5, CYB561, CYB5A, CYB5D2, CYB5R1, CYB5R2, CYB5R3, CYB5R4, CYB5R5,
CYBA, CYBC1, CYBRD1, CYC1, CYFIP1, CYFIP2, CYGB, CYKILR, CYP11A1, CYP11B1, CYP11B2, CYP1A1, CYP1B1, CYP1B1-AS1, CYP24A1, CYP26A1, CYP26B1, CYP26C1, CYP27A1, CYP27B1, CYP27C1, CYP2A7, CYP2AB1P, CYP2B6, CYP2D6,
CYP2D8P, CYP2E1, CYP2F1, CYP2J2, CYP2R1, CYP2S1, CYP2T3P, CYP2W1, CYP39A1, CYP3A7, CYP3A7-CYP3A51P, CYP46A1, CYP4F11, CYP4F3, CYP4V2, CYP51A1, CYP51A1-AS1, CYP8B1, CYREN, CYRIA, CYRIB, CYS1, CYSRT1, CYTH2, CYTH3,
CYTH4, CYTL1, CYYR1, CZIB, CZIB-DT, D2HGDH, DAAM1, DAAM2, DAB1, DAB1-AS1, DAB2IP, DACT1, DACT2, DAG1, DAGLA, DALRD3, DAO, DAP, DAP-DT, DAP3, DAPK1, DAPK2, DAPK3, DARS1, DARS1-AS1,
DAW1, DAZAP1, DAZAP2, DAZL, DBF4, DBH, DBI, DBIL5P, DBN1, DBNDD1, DBNDD2, DBNL, DBP, DBR1, DBX2, DCAF11, DCAF12L2, DCAF13, DCAF15, DCAF16, DCAF17, DCAF4, DCAF6, DCAF8, DCBLD1,
DCBLD2, DCDC2, DCDC2C, DCK, DCLK2, DCLK3, DCLRE1A, DCLRE1C, DCP1A, DCP1B, DCST1, DCST1-AS1, DCSTAMP, DCTN1, DCTN1-AS1, DCTN2, DCTPP1, DCUN1D1, DCUN1D3, DCUN1D4, DCUN1D5, DCXR, DCXR-DT, DDA1, DDAH2,
DDB1, DDHD1, DDHD1-DT, DDHD2, DDI2, DDIT4, DDN-AS1, DDR1, DDTP1, DDX1, DDX11L17, DDX11L2, DDX11L5, DDX17, DDX18, DDX19B, DDX21, DDX25, DDX31, DDX39A, DDX39B, DDX4, DDX41, DDX42, DDX46,
DDX49, DDX50, DDX51, DDX54, DDX55, DDX59, DDX59-AS1, DDX6, DEAF1, DECR1, DECR2, DEDD, DEDD2, DEF8, DEFA4, DEFB124, DEFB127, DEFB129, DEGS2, DEK, DENND11, DENND1A, DENND1B, DENND1C, DENND2A,
DENND2B, DENND2C, DENND2D, DENND3, DENND3-AS1, DENND4A, DENND4B, DENND4C, DENND5B, DENND5B-AS1, DENND6A, DENND6A-DT, DENND6B, DENR, DEPDC1, DEPDC1B, DEPDC4, DEPDC5, DERA, DERL1, DERL3, DESI1, DESI2, DEUP1, DEXI,
DFFB, DFFBP1, DGAT1, DGCR2, DGCR5-1, DGCR6L, DGCR8, DGKA, DGKD, DGKE, DGKG, DGKH, DGKI, DGKK, DGKQ, DGKZ, DGKZP1, DGLUCY, DHCR24, DHCR7, DHCR7-DT, DHFR, DHH-AS1, DHPS, DHRS1,
DHRS11, DHRS12, DHRS13, DHRS2, DHRS3, DHRS4-AS1, DHRS4L1, DHRS4L2, DHRS7, DHRS7B, DHTKD1, DHX15, DHX29, DHX30, DHX32, DHX33, DHX34, DHX35, DHX37, DHX58, DHX9, DIABLO, DIAPH1, DIAPH3, DICER1,
DICER1-AS1, DIDO1, DIP2A, DIP2B, DIP2C, DIP2C-AS2, DIPK1A, DIPK1B, DIPK2A, DIRAS1, DIRAS2, DIRC3, DIS3L, DIS3L-AS1, DIS3L2, DISC1, DISP2, DISP3, DIXDC1, DKC1, DKFZP434A062, DKK3, DKKL1, DLC1, DLD,
DLEC1, DLEC1P1, DLEU1-AS1, DLEU2, DLG4, DLG5, DLGAP1, DLGAP2, DLGAP3, DLGAP4, DLGAP4-AS1, DLK1, DLK2, DLL1, DLST, DLX1, DLX2, DLX2-DT, DLX3, DLX4, DLX5, DLX6, DMAC2L, DMAP1, DMC1,
DMGDH, DMKN, DMPK, DMRT1, DMRT2, DMRT3, DMRTA2, DMRTB1, DMRTC2, DMTF1, DMTF1-AS1, DMTN, DMWD, DMXL1, DNA2, DNAAF11P1, DNAAF19, DNAAF3, DNAAF5, DNAAF8, DNAAF9, DNAH1, DNAH10, DNAH11, DNAH17,
DNAH2, DNAH7, DNAH8, DNAH9, DNAI3, DNAJA1, DNAJA1P4, DNAJA2, DNAJA2-DT, DNAJA3, DNAJA4, DNAJA4-DT, DNAJB1, DNAJB11, DNAJB12, DNAJB2, DNAJB3, DNAJB5, DNAJB5-DT, DNAJB6, DNAJB6P8, DNAJB8, DNAJC1, DNAJC10, DNAJC11,
DNAJC13, DNAJC14, DNAJC17, DNAJC18, DNAJC2, DNAJC27, DNAJC27-AS1, DNAJC28, DNAJC3, DNAJC3-DT, DNAJC30, DNAJC4, DNAJC5, DNAJC6, DNAL1, DNAL4, DNASE1, DNASE1L2, DNASE2, DNER, DNHD1, DNLZ, DNM1, DNM1L, DNMBP,
DNMT1, DNMT3A, DNMT3B, DNPEP, DNPEP-AS1, DNTTIP1, DOC2A, DOCK10, DOCK2, DOCK3, DOCK4, DOCK5, DOCK6, DOCK7, DOCK7-DT, DOCK8, DOCK9, DOHH, DOK1, DOK3, DOK4, DOK5, DOK7, DOLK, DONSON,
DOP1B, DOT1L, DOT1L-AS1, DPCD, DPEP1, DPF1, DPF2, DPF3, DPH1, DPH6, DPH6-DT, DPH7, DPM1, DPP10, DPP10-AS1, DPP3, DPP6, DPP7, DPP8, DPP9, DPPA3P10, DPRXP3, DPY19L1, DPY19L2, DPY19L2P1,
DPY19L2P3, DPY19L2P5, DPY19L3, DPY19L3-DT, DPY19L4, DPYD-AS2, DPYS, DPYSL2, DPYSL3, DPYSL4, DPYSL5, DQX1, DRAM1, DRAP1, DRAXIN, DRC1, DRC10, DRC11, DRC3, DRC4, DRC8, DRC9, DRD1, DRD2, DRD4,
DRG1, DRG2, DRGX, DSC2, DSC3, DSCC1, DSEL-AS1, DSG2, DSN1, DSP-AS1, DST, DSTN, DSTYK, DTD2, DTNA, DTNB, DTNBP1, DTWD1, DTWD2, DTX1, DTX2, DTX2P1-UPK3BP1-PMS2P11, DTX3L, DTX4, DTYMK,
DUBR, DUOX1, DUOX2, DUOXA1, DUOXA2, DUS1L, DUS2, DUS3L, DUSP1, DUSP15, DUSP16, DUSP18, DUSP2, DUSP22, DUSP23, DUSP26, DUSP28, DUSP3, DUSP4, DUSP5, DUSP6, DUSP7, DUSP8, DUSP9, DUT,
DUT-AS1, DUX4, DUX4L17, DUX4L18, DUX4L26, DUX4L34, DUX4L47, DVL1, DVL2, DVL3, DXO, DYDC1, DYDC2, DYM, DYNC1H1, DYNC1I1, DYNC1LI1, DYNC1LI2, DYNC1LI2-DT, DYNC2H1, DYNC2I1, DYNC2I2, DYNLL1, DYNLL1P6, DYNLL2-DT,
DYNLRB2, DYNLT2, DYNLT2B, DYRK1A, DYRK1B, DYRK2, DYRK3, DYRK3-AS1, DYRK4, DYSF, DZANK1, DZIP1L, E2F3, E2F5, E2F7, E2F8, E4F1, EARS2, EBF1, EBF2, EBF3, EBF4, EBI3, EBLN3P, EBP,
EBPL, ECD, ECE1, ECE2, ECEL1, ECEL1P2, ECH1, ECHDC1, ECHDC2, ECHS1, ECI1, ECI2, ECI2-DT, ECRG4, ECSIT, ECT2L, EDARADD, EDC4, EDDM13, EDEM1, EDEM2, EDF1, EDIL3, EDIL3-DT, EDN1,
EDN3, EDNRB, EDRF1, EED, EEF1A1, EEF1A1P23, EEF1A2, EEF1AKMT1, EEF1AKMT2, EEF1AKMT3, EEF1D, EEF1DP2, EEF2, EEF2K, EEFSEC, EEIG1, EEIG2, EEPD1, EFCAB13, EFCAB14, EFCAB5, EFCAB7, EFCAB8, EFCC1, EFEMP1,
EFEMP2, EFHB, EFHC1, EFHD1, EFHD2, EFL1, EFNA2, EFNA3, EFNA4, EFNA4-EFNA3, EFNA5, EFNB2, EFNB3, EFR3A, EFR3B, EFS, EFTUD2, EGFL7, EGFL8, EGFLAM-AS5, EGLN2, EGR1, EGR2, EGR3, EGR4,
EHBP1-AS1, EHBP1L1, EHD1, EHD2, EHD4, EHMT1, EHMT2, EI24, EID3, EIF1, EIF1AD, EIF2A, EIF2AK1, EIF2AK2, EIF2AK3, EIF2AK3-DT, EIF2AK4, EIF2B1, EIF2B3, EIF2B4, EIF2B5, EIF2D, EIF2S3B, EIF3A, EIF3B,
EIF3F, EIF3FP3, EIF3H, EIF3I, EIF3J-DT, EIF3K, EIF3L, EIF4A1, EIF4A1P4, EIF4A2, EIF4A3, EIF4BP4, EIF4E1B, EIF4E2, EIF4E3, EIF4EBP1, EIF4EBP2, EIF4EBP3, EIF4ENIF1, EIF4G1, EIF4G2, EIF4G3, EIF4H, EIF5, EIF5A,
EIF5A2, EIF5AP2, EIF5B, EIPR1, ELAC1, ELAC2, ELANE, ELAPOR1, ELAPOR2, ELAVL1, ELAVL2, ELAVL3, ELF1, ELF2, ELF3, ELFN1-AS1, ELFN2, ELK1P1, ELK3, ELL, ELL3, ELMO3, ELMOD1, ELN, ELOA,
ELOA-AS1, ELOA2, ELOBP2, ELOBP3, ELOC, ELOVL1, ELOVL2, ELOVL2-AS1, ELP1, ELP2, ELP5, EMBP1, EMC1, EMC1-AS1, EMC10, EMC2, EMC3, EMC6, EMC8, EMC9, EMD, EMG1, EMG1-1, EMID1, EMILIN1,
EMILIN2, EML1, EML2, EML3, EML4, EML6, EMX1, EMX2, EMX2OS, EN1, EN2, ENAH, ENC1, ENDOD1, ENDOV, ENG, ENGASE, ENHO, ENKD1, ENKUR, ENO2, ENO3, ENO4, ENOPH1, ENOX1,
ENPP2, ENPP4, ENPP6, ENPP7, ENPP7P10, ENPP7P14, ENSG00000004866, ENSG00000103200, ENSG00000105889, ENSG00000106540, ENSG00000111671, ENSG00000111780, ENSG00000111850, ENSG00000112541, ENSG00000118976, ENSG00000120709, ENSG00000122872, ENSG00000123447, ENSG00000124224, ENSG00000124593, ENSG00000125695, ENSG00000130703, ENSG00000137843, ENSG00000139323, ENSG00000140650,
ENSG00000141979, ENSG00000142539, ENSG00000144455, ENSG00000145075, ENSG00000145391, ENSG00000145979, ENSG00000146147, ENSG00000146521, ENSG00000148362, ENSG00000149557, ENSG00000151327, ENSG00000156273, ENSG00000158169, ENSG00000158482, ENSG00000159216, ENSG00000159239, ENSG00000159712, ENSG00000163602, ENSG00000164616, ENSG00000165121, ENSG00000166848, ENSG00000167774, ENSG00000167807, ENSG00000168852, ENSG00000169075,
ENSG00000169084, ENSG00000169093, ENSG00000170688, ENSG00000171570, ENSG00000172014, ENSG00000172186, ENSG00000172971, ENSG00000172974, ENSG00000174028, ENSG00000174403, ENSG00000174678, ENSG00000174680, ENSG00000174977, ENSG00000175170, ENSG00000176007, ENSG00000176043, ENSG00000176124, ENSG00000176183, ENSG00000176378, ENSG00000176700, ENSG00000176912, ENSG00000176933, ENSG00000177173, ENSG00000177776, ENSG00000177855,
ENSG00000178082, ENSG00000178836, ENSG00000178882, ENSG00000179082, ENSG00000179277, ENSG00000179967, ENSG00000180071, ENSG00000180105, ENSG00000180221, ENSG00000180385, ENSG00000180610, ENSG00000180867, ENSG00000181101, ENSG00000181135, ENSG00000181222, ENSG00000181511, ENSG00000181741, ENSG00000182109, ENSG00000182257, ENSG00000182347, ENSG00000182351, ENSG00000182621, ENSG00000182625, ENSG00000182814, ENSG00000183514,
ENSG00000183929, ENSG00000184012, ENSG00000184220, ENSG00000184303, ENSG00000184414, ENSG00000185168, ENSG00000185221, ENSG00000185607, ENSG00000185960, ENSG00000186184, ENSG00000186301, ENSG00000186448, ENSG00000186493, ENSG00000186940, ENSG00000187695, ENSG00000187952, ENSG00000188002, ENSG00000188280, ENSG00000188460, ENSG00000188646, ENSG00000188850, ENSG00000196096, ENSG00000196114, ENSG00000196295, ENSG00000196593,
ENSG00000196605, ENSG00000196951, ENSG00000197182, ENSG00000197214, ENSG00000197536, ENSG00000197582, ENSG00000197744, ENSG00000197912, ENSG00000197943, ENSG00000198106, ENSG00000198454, ENSG00000198526, ENSG00000198658, ENSG00000198788, ENSG00000200084, ENSG00000202344, ENSG00000203321, ENSG00000203414, ENSG00000203416, ENSG00000203441, ENSG00000203497, ENSG00000203546, ENSG00000203616, ENSG00000203706, ENSG00000203709,
ENSG00000203761, ENSG00000204003, ENSG00000204055, ENSG00000204060, ENSG00000204110, ENSG00000204121, ENSG00000204352, ENSG00000204429, ENSG00000204434, ENSG00000204791, ENSG00000204860, ENSG00000204894, ENSG00000205360, ENSG00000205361, ENSG00000205433, ENSG00000205534, ENSG00000205716, ENSG00000205794, ENSG00000205971, ENSG00000206090, ENSG00000206120, ENSG00000206145, ENSG00000206417, ENSG00000206549, ENSG00000211682,
ENSG00000213061, ENSG00000213076, ENSG00000213078, ENSG00000213080, ENSG00000213082, ENSG00000213120, ENSG00000213133, ENSG00000213149, ENSG00000213160, ENSG00000213197, ENSG00000213201, ENSG00000213205, ENSG00000213264, ENSG00000213279, ENSG00000213362, ENSG00000213368, ENSG00000213383, ENSG00000213386, ENSG00000213409, ENSG00000213434, ENSG00000213438, ENSG00000213453, ENSG00000213513, ENSG00000213539, ENSG00000213601,
ENSG00000213612, ENSG00000213630, ENSG00000213642, ENSG00000213644, ENSG00000213645, ENSG00000213697, ENSG00000213724, ENSG00000213763, ENSG00000213790, ENSG00000213866, ENSG00000213888, ENSG00000213946, ENSG00000213959, ENSG00000213962, ENSG00000213999, ENSG00000214018, ENSG00000214027, ENSG00000214045, ENSG00000214077, ENSG00000214121, ENSG00000214132, ENSG00000214210, ENSG00000214264, ENSG00000214265, ENSG00000214301,
ENSG00000214330, ENSG00000214455, ENSG00000214559, ENSG00000214646, ENSG00000214812, ENSG00000214815, ENSG00000214820, ENSG00000214825, ENSG00000214832, ENSG00000214867, ENSG00000214900, ENSG00000214973, ENSG00000215006, ENSG00000215023, ENSG00000215156, ENSG00000215158, ENSG00000215165, ENSG00000215237, ENSG00000215270, ENSG00000215296, ENSG00000215353, ENSG00000215368, ENSG00000215398, ENSG00000215440, ENSG00000215447,
ENSG00000215477, ENSG00000215478, ENSG00000215480, ENSG00000215483, ENSG00000215493, ENSG00000215571, ENSG00000215572, ENSG00000215765, ENSG00000215790, ENSG00000215802, ENSG00000215811, ENSG00000215838, ENSG00000215878, ENSG00000215909, ENSG00000216307, ENSG00000216352, ENSG00000216439, ENSG00000216687, ENSG00000216723, ENSG00000216802, ENSG00000217178, ENSG00000217314, ENSG00000217416, ENSG00000217447, ENSG00000217612,
ENSG00000217801, ENSG00000218027, ENSG00000218175, ENSG00000218226, ENSG00000218350, ENSG00000218418, ENSG00000218672, ENSG00000218676, ENSG00000218890, ENSG00000218980, ENSG00000219186, ENSG00000219262, ENSG00000219507, ENSG00000219700, ENSG00000219926, ENSG00000220267, ENSG00000220483, ENSG00000220583, ENSG00000220666, ENSG00000220734, ENSG00000220884, ENSG00000220908, ENSG00000220913, ENSG00000221990, ENSG00000222397,
ENSG00000222439, ENSG00000223377, ENSG00000223475, ENSG00000223478, ENSG00000223495, ENSG00000223559, ENSG00000223633, ENSG00000223635, ENSG00000223650, ENSG00000223725, ENSG00000223745, ENSG00000223746, ENSG00000223749, ENSG00000223799, ENSG00000223813, ENSG00000223841, ENSG00000223878, ENSG00000223897, ENSG00000223920, ENSG00000224032, ENSG00000224040, ENSG00000224043, ENSG00000224086, ENSG00000224092, ENSG00000224097,
ENSG00000224128, ENSG00000224167, ENSG00000224172, ENSG00000224277, ENSG00000224295, ENSG00000224309, ENSG00000224311, ENSG00000224318, ENSG00000224334, ENSG00000224337, ENSG00000224341, ENSG00000224361, ENSG00000224430, ENSG00000224441, ENSG00000224448, ENSG00000224466, ENSG00000224476, ENSG00000224540, ENSG00000224555, ENSG00000224565, ENSG00000224603, ENSG00000224604, ENSG00000224620, ENSG00000224637, ENSG00000224669,
ENSG00000224677, ENSG00000224680, ENSG00000224713, ENSG00000224751, ENSG00000224806, ENSG00000224807, ENSG00000224829, ENSG00000224851, ENSG00000224861, ENSG00000224887, ENSG00000224888, ENSG00000224968, ENSG00000225028, ENSG00000225039, ENSG00000225117, ENSG00000225122, ENSG00000225138, ENSG00000225169, ENSG00000225173, ENSG00000225194, ENSG00000225216, ENSG00000225238, ENSG00000225259, ENSG00000225264, ENSG00000225275,
ENSG00000225293, ENSG00000225386, ENSG00000225398, ENSG00000225407, ENSG00000225422, ENSG00000225506, ENSG00000225510, ENSG00000225511, ENSG00000225521, ENSG00000225530, ENSG00000225531, ENSG00000225585, ENSG00000225675, ENSG00000225693, ENSG00000225774, ENSG00000225806, ENSG00000225813, ENSG00000225840, ENSG00000225850, ENSG00000225870, ENSG00000225871, ENSG00000225905, ENSG00000225978, ENSG00000225979, ENSG00000225981,
ENSG00000226004, ENSG00000226028, ENSG00000226036, ENSG00000226040, ENSG00000226121, ENSG00000226133, ENSG00000226148, ENSG00000226166, ENSG00000226200, ENSG00000226242, ENSG00000226268, ENSG00000226330, ENSG00000226355, ENSG00000226386, ENSG00000226394, ENSG00000226415, ENSG00000226419, ENSG00000226425, ENSG00000226427, ENSG00000226435, ENSG00000226445, ENSG00000226478, ENSG00000226510, ENSG00000226540, ENSG00000226549,
ENSG00000226557, ENSG00000226564, ENSG00000226604, ENSG00000226666, ENSG00000226745, ENSG00000226747, ENSG00000226783, ENSG00000226803, ENSG00000226819, ENSG00000226853, ENSG00000226856, ENSG00000226864, ENSG00000226912, ENSG00000226933, ENSG00000226944, ENSG00000226981, ENSG00000226986, ENSG00000226987, ENSG00000227001, ENSG00000227018, ENSG00000227036, ENSG00000227080, ENSG00000227195, ENSG00000227203, ENSG00000227205,
ENSG00000227236, ENSG00000227254, ENSG00000227288, ENSG00000227376, ENSG00000227397, ENSG00000227398, ENSG00000227438, ENSG00000227468, ENSG00000227482, ENSG00000227491, ENSG00000227492, ENSG00000227508, ENSG00000227540, ENSG00000227543, ENSG00000227589, ENSG00000227625, ENSG00000227671, ENSG00000227685, ENSG00000227709, ENSG00000227725, ENSG00000227755, ENSG00000227799, ENSG00000227803, ENSG00000227817, ENSG00000227838,
ENSG00000227946, ENSG00000227959, ENSG00000227992, ENSG00000228015, ENSG00000228043, ENSG00000228081, ENSG00000228125, ENSG00000228132, ENSG00000228141, ENSG00000228175, ENSG00000228184, ENSG00000228201, ENSG00000228252, ENSG00000228259, ENSG00000228265, ENSG00000228274, ENSG00000228288, ENSG00000228305, ENSG00000228323, ENSG00000228340, ENSG00000228350, ENSG00000228364, ENSG00000228366, ENSG00000228404, ENSG00000228415,
ENSG00000228430, ENSG00000228477, ENSG00000228485, ENSG00000228519, ENSG00000228525, ENSG00000228572, ENSG00000228585, ENSG00000228612, ENSG00000228616, ENSG00000228620, ENSG00000228624, ENSG00000228702, ENSG00000228791, ENSG00000228801, ENSG00000228897, ENSG00000228917, ENSG00000228952, ENSG00000228953, ENSG00000228956, ENSG00000228966, ENSG00000228998, ENSG00000229020, ENSG00000229023, ENSG00000229046, ENSG00000229060,
ENSG00000229068, ENSG00000229106, ENSG00000229107, ENSG00000229140, ENSG00000229161, ENSG00000229211, ENSG00000229237, ENSG00000229367, ENSG00000229388, ENSG00000229413, ENSG00000229435, ENSG00000229436, ENSG00000229447, ENSG00000229485, ENSG00000229511, ENSG00000229539, ENSG00000229582, ENSG00000229590, ENSG00000229658, ENSG00000229666, ENSG00000229694, ENSG00000229703, ENSG00000229715, ENSG00000229744, ENSG00000229749,
ENSG00000229766, ENSG00000229782, ENSG00000229836, ENSG00000229857, ENSG00000229862, ENSG00000229921, ENSG00000229931, ENSG00000229947, ENSG00000229970, ENSG00000230005, ENSG00000230021, ENSG00000230022, ENSG00000230061, ENSG00000230079, ENSG00000230084, ENSG00000230097, ENSG00000230098, ENSG00000230101, ENSG00000230104, ENSG00000230124, ENSG00000230142, ENSG00000230183, ENSG00000230185, ENSG00000230204, ENSG00000230227,
ENSG00000230258, ENSG00000230330, ENSG00000230337, ENSG00000230372, ENSG00000230398, ENSG00000230415, ENSG00000230450, ENSG00000230465, ENSG00000230500, ENSG00000230515, ENSG00000230530, ENSG00000230535, ENSG00000230555, ENSG00000230571, ENSG00000230585, ENSG00000230626, ENSG00000230641, ENSG00000230671, ENSG00000230681, ENSG00000230715, ENSG00000230756, ENSG00000230769, ENSG00000230865, ENSG00000230866, ENSG00000230882,
ENSG00000230910, ENSG00000230914, ENSG00000230997, ENSG00000231100, ENSG00000231147, ENSG00000231160, ENSG00000231170, ENSG00000231184, ENSG00000231188, ENSG00000231208, ENSG00000231240, ENSG00000231245, ENSG00000231251, ENSG00000231261, ENSG00000231292, ENSG00000231294, ENSG00000231441, ENSG00000231466, ENSG00000231513, ENSG00000231516, ENSG00000231536, ENSG00000231565, ENSG00000231566, ENSG00000231584, ENSG00000231588,
ENSG00000231648, ENSG00000231668, ENSG00000231711, ENSG00000231723, ENSG00000231744, ENSG00000231770, ENSG00000231808, ENSG00000231827, ENSG00000231840, ENSG00000231855, ENSG00000231856, ENSG00000231881, ENSG00000231909, ENSG00000231920, ENSG00000231933, ENSG00000231937, ENSG00000231980, ENSG00000232063, ENSG00000232097, ENSG00000232098, ENSG00000232104, ENSG00000232115, ENSG00000232121, ENSG00000232185, ENSG00000232187,
ENSG00000232230, ENSG00000232242, ENSG00000232265, ENSG00000232273, ENSG00000232298, ENSG00000232320, ENSG00000232332, ENSG00000232380, ENSG00000232389, ENSG00000232460, ENSG00000232480, ENSG00000232487, ENSG00000232542, ENSG00000232549, ENSG00000232553, ENSG00000232605, ENSG00000232633, ENSG00000232702, ENSG00000232728, ENSG00000232736, ENSG00000232742, ENSG00000232789, ENSG00000232794, ENSG00000232882, ENSG00000232912,
ENSG00000232925, ENSG00000232943, ENSG00000233008, ENSG00000233021, ENSG00000233028, ENSG00000233047, ENSG00000233058, ENSG00000233073, ENSG00000233098, ENSG00000233099, ENSG00000233155, ENSG00000233203, ENSG00000233246, ENSG00000233247, ENSG00000233328, ENSG00000233347, ENSG00000233402, ENSG00000233435, ENSG00000233437, ENSG00000233457, ENSG00000233483, ENSG00000233509, ENSG00000233529, ENSG00000233547, ENSG00000233581,
ENSG00000233609, ENSG00000233613, ENSG00000233639, ENSG00000233656, ENSG00000233672, ENSG00000233673, ENSG00000233695, ENSG00000233723, ENSG00000233766, ENSG00000233797, ENSG00000233806, ENSG00000233825, ENSG00000233827, ENSG00000233836, ENSG00000233877, ENSG00000233905, ENSG00000233915, ENSG00000233918, ENSG00000233929, ENSG00000233966, ENSG00000234008, ENSG00000234026, ENSG00000234043, ENSG00000234193, ENSG00000234233,
ENSG00000234259, ENSG00000234336, ENSG00000234350, ENSG00000234352, ENSG00000234355, ENSG00000234356, ENSG00000234383, ENSG00000234402, ENSG00000234491, ENSG00000234494, ENSG00000234509, ENSG00000234515, ENSG00000234521, ENSG00000234534, ENSG00000234535, ENSG00000234556, ENSG00000234571, ENSG00000234589, ENSG00000234607, ENSG00000234627, ENSG00000234629, ENSG00000234644, ENSG00000234664, ENSG00000234680, ENSG00000234688,
ENSG00000234695, ENSG00000234699, ENSG00000234709, ENSG00000234713, ENSG00000234775, ENSG00000234835, ENSG00000234927, ENSG00000234962, ENSG00000235010, ENSG00000235013, ENSG00000235058, ENSG00000235060, ENSG00000235084, ENSG00000235095, ENSG00000235101, ENSG00000235105, ENSG00000235108, ENSG00000235151, ENSG00000235159, ENSG00000235189, ENSG00000235214, ENSG00000235240, ENSG00000235267, ENSG00000235282, ENSG00000235333,
ENSG00000235338, ENSG00000235351, ENSG00000235366, ENSG00000235415, ENSG00000235438, ENSG00000235489, ENSG00000235495, ENSG00000235501, ENSG00000235522, ENSG00000235546, ENSG00000235554, ENSG00000235581, ENSG00000235720, ENSG00000235734, ENSG00000235790, ENSG00000235816, ENSG00000235818, ENSG00000235876, ENSG00000235910, ENSG00000235994, ENSG00000236008, ENSG00000236021, ENSG00000236107, ENSG00000236136, ENSG00000236153,
ENSG00000236165, ENSG00000236168, ENSG00000236244, ENSG00000236258, ENSG00000236278, ENSG00000236333, ENSG00000236347, ENSG00000236355, ENSG00000236380, ENSG00000236411, ENSG00000236437, ENSG00000236440, ENSG00000236505, ENSG00000236519, ENSG00000236567, ENSG00000236643, ENSG00000236646, ENSG00000236677, ENSG00000236762, ENSG00000236763, ENSG00000236816, ENSG00000236818, ENSG00000236857, ENSG00000236867, ENSG00000236869,
ENSG00000236894, ENSG00000236928, ENSG00000237004, ENSG00000237008, ENSG00000237057, ENSG00000237121, ENSG00000237130, ENSG00000237206, ENSG00000237249, ENSG00000237264, ENSG00000237276, ENSG00000237379, ENSG00000237436, ENSG00000237438, ENSG00000237517, ENSG00000237580, ENSG00000237606, ENSG00000237653, ENSG00000237659, ENSG00000237661, ENSG00000237682, ENSG00000237716, ENSG00000237753, ENSG00000237782, ENSG00000237810,
ENSG00000237854, ENSG00000237861, ENSG00000237931, ENSG00000237938, ENSG00000237945, ENSG00000237980, ENSG00000238021, ENSG00000238041, ENSG00000238045, ENSG00000238058, ENSG00000238085, ENSG00000238092, ENSG00000238123, ENSG00000238132, ENSG00000238150, ENSG00000238164, ENSG00000238166, ENSG00000238275, ENSG00000238286, ENSG00000238290, ENSG00000239392, ENSG00000239395, ENSG00000239408, ENSG00000239443, ENSG00000239455
